Organism: Schizosaccharomyces pombe
Source: Gene Ontology annotations
Aspect: biological process
Evidence codes: ISO sequence orthology

Genes annotated directly (1):
- zip2 (zinc transporter): involved in, ISO

GO term: zinc ion export from vacuole
The directed movement of zinc ions from inside the vacuole across the vacuolar membrane and into the cytosol.
Identifier: GO:0140147
Parent terms: is a vacuolar transmembrane transport; is a zinc ion transmembrane transport
